# WP265 Delta Notch Signaling Pathway

Organism: Mus musculus
Source: miEAA, miRWalk Pathways mature

microRNAs (56):
mmu-let-7b-5p, mmu-miR-101a-3p, mmu-miR-103-3p, mmu-miR-106a-5p, mmu-miR-106b-5p, mmu-miR-122-5p, mmu-miR-124-3p, mmu-miR-126a-3p, mmu-mir-132, mmu-miR-132-3p, mmu-miR-135a-5p, mmu-miR-136-5p, mmu-miR-140-5p, mmu-miR-146a-5p, mmu-miR-149-5p, mmu-miR-150-5p, mmu-miR-15a-5p, mmu-miR-16-5p, mmu-miR-17-5p, mmu-miR-181a-5p, mmu-miR-184-3p, mmu-miR-18a-5p, mmu-miR-190a-5p, mmu-miR-199a-3p, mmu-miR-19b-3p,
mmu-miR-206-3p, mmu-miR-20a-5p, mmu-miR-219a-5p, mmu-miR-223-3p, mmu-miR-23b-3p, mmu-miR-24-3p, mmu-miR-25-3p, mmu-miR-26a-5p, mmu-miR-26b-5p, mmu-miR-27b-3p, mmu-miR-297a-5p, mmu-mir-29a, mmu-miR-29a-3p, mmu-miR-29b-3p, mmu-miR-29c-3p, mmu-miR-301b-3p, mmu-miR-30a-5p, mmu-miR-30e-5p, mmu-miR-324-3p, mmu-miR-340-5p, mmu-miR-34a-5p, mmu-miR-34b-5p, mmu-miR-362-5p, mmu-miR-375-3p, mmu-miR-425-5p,
mmu-miR-451a, mmu-miR-541-5p, mmu-miR-709, mmu-miR-7b-5p, mmu-miR-9-5p, mmu-miR-93-5p
